Organism: Homo sapiens
Source: Enrichr library COVID-19 Related Gene Sets 2021
Set type: gene sets from coronavirus studies: infection signatures, host interactors and screen hits
Resource: https://maayanlab.cloud/covid19/

Genes (266):
NPFFR2 ROBO4 BMP5 IFNL1 OR10H3 COL20A1 GRIK3 NAPSA DCUN1D3 DRC1 FRZB COL3A1 EDNRA GUCA1A SLC5A11 VIP KCNV2 FBN2 ZSCAN1 HK1 REN DCC DGKQ POTEG ANK1
IKZF1 KCNK17 KBTBD8 SFRP1 RHEBL1 SAMD15 IRX4 P2RY12 NOVA1 ZNF772 ATOH8 ACTL8 LOXHD1 HTR2B TNFRSF9 SSX2 FTCD TMEM151A FILIP1L USH1G MYCT1 FBXO40 LTA LCA5L CRYAB
SYNGR4 ADAM32 EFCAB3 ZEB1 FAP HDAC9 CD163 IFI44L OASL SOCS2 ZNF554 CYP2A13 ALOX12B CXCL13 AADAC QPRT FGB PLA2G4C UNC45B KIR2DS4 GPT IL6 CYTIP OR13D1 ZC3H12A
NLRP1 BPIFA3 ZNF267 CYTH4 TSPAN18 TENM2 RGR APLNR CSF3 PRAMEF2 VCPKMT HSPA6 VSTM2B TNFAIP3 CCL2 S100A3 RXFP4 CLSTN3 TMCO2 MRC1 RBP2 SLA ZNF484 SPDYA KIFC3
RFPL3 ZNF436 PRLHR SGIP1 MS4A6A MBL2 SLC13A1 NPPB ALOX5AP CITED1 GRIK2 TMEM52 CIMIP2B ZFP37 BNC2 OR2S2 BEST1 BTNL8 MYL1 SLC12A1 HAO1 GUCA2B APOH ZSCAN9 AICDA
IL3RA TG FSTL4 ALX4 TLR6 DEFB106B CES5A SNCG LRRC70 SLC5A5 FBXL22 DUSP16 PI15 BRINP2 CD69 IQCF6 RSPH4A FGG MPP4 SERPINB4 CLEC2B ACSM2A KLHL11 ADRA1A COL9A1
TRPC7 INHBA KLRC2 PAK4 SOST CDKN2AIP ARID5A E2F6 RIBC1 IMPG2 CTLA4 LDB3 LCE2B PAX7 COL21A1 PLD4 KIAA0408 SLC22A14 RFPL1 SPON2 CXCL8 SLC35E4 MFHAS1 ARRDC3 SPI1
RHBG IL1A CIART GJA4 SUGCT CREB5 ZNF596 LONRF3 CYP1A1 NEFH PTPRZ1 CDH18 EYA1 CCL3L3 B4GALT7 GPR61 PI16 S1PR3 CCDC89 ZNF292 TESPA1 ADAMTS17 ZNF841 ANO3 DUSP1
CELF2 DDIT3 TLR9 RAB30 CXCL2 TAF7L PGLYRP1 IL19 ZEB2 CPXM2 TRIML2 NSG1 ESRRG ARHGAP25 NTNG2 GJB7 HIC1 RFPL2 MIOX TMEM150C KLHL41 UPK3A NACAD AURKC MSH4
STMN4 OTOP3 NATD1 CGB1 ASGR1 RUNDC3B ZNF432 EGFLAM GRM7 TGFB1I1 PTX3 B3GNT5 FLG SPOCK1 LRRK2 MYT1L MMP12 CRYBA2 ASB2 CELF4 COL9A2 GPER1 IL23A GEM ADAMTS3
TBC1D10A ACKR5 LCE3D TREM2 MRC2 TEX13B TET1 KRTAP3-1 IFNA5 NFKBIA TLR4 TAC3 CKMT2 ZNF35 SPEM1 LYZL6

Gene list: Coronavirus Perturbation; 326 Up Genes from GEN3VA Human Calu-3 2B4 cells; Accession: GSE45042 Platform: GPL6480 Entry 2
Study: GSE45042
